Organism: Gallus gallus
Source: Gene Ontology annotations
Aspect: biological process
Evidence codes: IEA electronic annotation; ISS sequence or structural similarity

Genes annotated directly (1):
- TMEM175 (transmembrane protein 175): involved in, ISS

Genes annotated directly: involved in, IEA (7):
CHRNA1, TAOK1, CHMP2B, AXL, MAP1A, SLC8A2, HAAO

Further genes annotated to more specific terms (17):
- ATP6V1G1 (ATPase H+ transporting V1 subunit G1)
- ATP6V1G3 (ATPase H+ transporting V1 subunit G3)
- ATP6V0A1 (ATPase H+ transporting V0 subunit a1)
- CACNA1D (calcium voltage-gated channel subunit alpha1 D)
- ATP6V0A4 (ATPase H+ transporting V0 subunit a4)
- ATP6V1D (ATPase H+ transporting V1 subunit D)
- CACNB2 (calcium voltage-gated channel auxiliary subunit beta 2)
- CACNB4 (calcium voltage-gated channel auxiliary subunit beta 4)
- OSBPL2 (oxysterol binding protein like 2)
- CALB2 (calbindin 2)
- SV2B (synaptic vesicle glycoprotein 2B)
- ATP6V1H (ATPase H+ transporting V1 subunit H)
- KCNH1 (potassium voltage-gated channel subfamily H member 1)
- ATP6V1A (ATPase H+ transporting V1 subunit A)
- ATP6AP2 (ATPase H+ transporting accessory protein 2)
- ATP6V0C (ATPase H+ transporting V0 subunit c)
- ATP6V1C1 (ATPase H+ transporting V1 subunit C1)

GO term: neuron cellular homeostasis
The cellular homeostatic process that preserves a neuron in a stable, differentiated functional and structural state.
Identifier: GO:0070050
Synonyms: neuron maintenance
Parent terms: is a cellular homeostasis
Child terms with annotated genes: synaptic vesicle lumen acidification (10); regulation of presynaptic cytosolic calcium ion concentration (7)
